Organism: Homo sapiens
Source: Enrichr library GO Biological Process 2026
Set type: genes annotated to a Gene Ontology biological process
Resource: http://www.geneontology.org/

Genes (31):
ADAMTS12, ADAMTS4, B3GALT6, B4GALT7, BMPR1B, BMPR2, CANT1, CHST1, CHST10, CHST11, CHST12, CHST13, CHST14, CHST8, CHST9, CNMD, CSGALNACT1, CSGALNACT2, DSE, DSEL, FAM20B, FOXL1, GAL3ST3, GAL3ST4, HPSE,
HS3ST4, IGF1, NAGLU, SULF1, SULF2, XYLT1

Gene set: Proteoglycan Metabolic Process (GO:0006029)
